# CHEMBL485831

Organism: Homo sapiens
Source: DSigDB
Evidence: ChEMBL activity

Targets (1):
- SLC5A1 (solute carrier family 5 member 1)
